Kinase: CDK1/Cdk1
Species: Rattus norvegicus
Database: PTMsigDB
Category: kinase substrate sites curated by PhosphoSitePlus

Substrates and sites (8):
- Bad (BCL2-associated agonist of cell death): S129
- Grin2a (glutamate ionotropic receptor NMDA type subunit 2A): S580
- Grin1 (glutamate ionotropic receptor NMDA type subunit 1): S584
- Stmn2 (stathmin 2): S73
- Pklr (pyruvate kinase L/R): S113
- Cald1 (caldesmon 1): T468; S462; S491; S497; S527; S249
- App (amyloid beta precursor protein): T743
- Vcpip1 (valosin containing protein interacting protein 1): S130
